MSRB1
Homo sapiens, Harmonizome dataset Pathway Commons Protein-Protein Interactions

methionine sulfoxide reductase B1. This gene encodes a selenoprotein, which contains a selenocysteine (Sec) residue at its active site. The selenocysteine is encoded by the UGA codon that normally signals translation termination. The 3' UTR of selenoprotein genes have a common stem-loop structure, the sec insertion sequence (SECIS), that is necessary for the recognition of UGA as a Sec codon rather than as a stop signal. This protein belongs to the methionine sulfoxide reductase (Msr) protein family which includes repair enzymes that reduce oxidized methionine residues in proteins. The protein encoded by this gene is expressed in a variety of adult and fetal tissues and localizes to the cell nucleus and cytosol. [provided by RefSeq, Mar 2012] (NCBI Entrez Gene Database, 51734)

Link: http://www.ncbi.nlm.nih.gov/gene/51734
Set type: interacting protein
Association: protein-protein associations from low-throughput or high-throughput protein-protein interaction data
Measurement: association by data aggregation

Genes (2):
- VKORC1 (vitamin K epoxide reductase complex subunit 1)
- HNF4A (hepatocyte nuclear factor 4 alpha)
